Organism: Homo sapiens
Source: Harmonizome dataset HMDB Metabolites of Enzymes
Set type: metabolite
Association: protein-metabolite associations by manual literature curation
Measurement: association by literature curation

Genes (34):
- APOE (apolipoprotein E)
- APOC3 (apolipoprotein C3)
- LIPC (lipase C, hepatic type)
- CPT2 (carnitine palmitoyltransferase 2)
- MOGAT1 (monoacylglycerol O-acyltransferase 1)
- APOA5 (apolipoprotein A5)
- LIPF (lipase F, gastric type)
- LIPA (lipase A, lysosomal acid type)
- MTTP (microsomal triglyceride transfer protein)
- MOGAT3 (monoacylglycerol O-acyltransferase 3)
- SLC27A1 (solute carrier family 27 member 1)
- P4HB (prolyl 4-hydroxylase subunit beta)
- PNPLA3 (patatin like domain 3, 1-acylglycerol-3-phosphate O-acyltransferase)
- DGAT2 (diacylglycerol O-acyltransferase 2)
- DGAT1 (diacylglycerol O-acyltransferase 1)
- CES1 (carboxylesterase 1)
- LIPG (lipase G, endothelial type)
- PNLIPRP1 (pancreatic lipase related protein 1)
- PNLIP (pancreatic lipase)
- CD36 (CD36 molecule (CD36 blood group))
- APOB (apolipoprotein B)
- PLB1 (phospholipase B1)
- CPT1B (carnitine palmitoyltransferase 1B)
- PNLIPRP2 (pancreatic lipase related protein 2 (gene/pseudogene))
- MGLL (monoglyceride lipase)
- APOA4 (apolipoprotein A4)
- CPT1A (carnitine palmitoyltransferase 1A)
- CEL (carboxyl ester lipase)
- MOGAT2 (monoacylglycerol O-acyltransferase 2)
- LIPE (lipase E, hormone sensitive type)
- PNPLA4 (patatin like domain 4, phospholipase and triacylglycerol lipase)
- CETP (cholesteryl ester transfer protein)
- APOA1 (apolipoprotein A1)
- LPL (lipoprotein lipase)

Gene set: TG(20:3n6/22:6(4Z,7Z,10Z,13Z,16Z,19Z)/20:4(5Z,8Z,11Z,14Z))
Link: http://www.hmdb.ca/metabolites/HMDB53990
